# negative regulation of interleukin-2-mediated signaling pathway

Organism: Macaca mulatta
Source: Gene Ontology annotations
Aspect: biological process
Evidence codes: IEA electronic annotation

Any process that stops, prevents or reduces the frequency, rate or extent of interleukin-2-mediated signaling pathway.

Genes annotated directly (1):
- PTPN2 (protein tyrosine phosphatase non-receptor type 2): involved in, IEA

Identifier: GO:1902206
Synonyms: down regulation of IL-2-mediated signaling pathway; down regulation of interleukin-2-mediated signaling pathway; down regulation of interleukin-2-mediated signalling pathway; down-regulation of IL-2-mediated signaling pathway; down-regulation of interleukin-2-mediated signaling pathway; down-regulation of interleukin-2-mediated signalling pathway
Parent terms: is a negative regulation of cytokine-mediated signaling pathway; is a regulation of interleukin-2-mediated signaling pathway
Regulates: negatively regulates interleukin-2-mediated signaling pathway
